# Sturge-Weber syndrome

Organism: Xenopus tropicalis
Source: Alliance of Genome Resources disease annotations
Evidence codes: IEA electronic annotation

A vascular disease characterized by intracranial vascular anomaly, leptomeningeal angiomatosis, facial cutaneous vascular malformations, and glaucoma that has material basis in somatic mutation in the GNAQ gene on chromosome 9q21.2.

Associated genes (4):
- mmp9.2 (matrix metallopeptidase 9 gene 2): marker via orthology, IEA based on MMP9 (Hsa)
- mmp2 (matrix metallopeptidase 2): marker via orthology, IEA based on MMP2 (Hsa)
- gnaq (guanine nucleotide binding protein (G protein), q polypeptide): implicated via orthology, IEA based on GNAQ (Hsa)
- fn1 (fibronectin 1): marker via orthology, IEA based on FN1 (Hsa)

Identifier: DOID:0111563
Synonyms: angiomatosis oculoorbital-thalamic syndrome; encephalofacial angiomatosis; encephalofacial hemangiomatosis syndrome; encephalotrigeminal angiomatosis; fourth phacomatosis; leptomeningeal angiomatosis
Parent terms: is a hemangioma; is a Neurocutaneous Syndromes; is a Angiomatosis
